Transcription factor: ZNF703 (zinc finger protein 703)
Species: Homo sapiens
Database: ChEA3, Enrichr query co-occurrence library
Content: the 300 genes that most often appear with the factor in gene lists submitted for enrichment analysis

Co-occurring genes (299):
BHLHE40, FOS, RHOB, NCOA3, EGR1, KLF4, SGK1, GDF15, DDIT4, CDKN1A, CCND1, JUN, PXDN, ITM2C, SMIM29, MAFB, THBS1, HOOK2, DLEC1, HSPB1, GATD3, IGFBP3, HHAT, DDR2, ZFP36L1,
PTP4A3, ID2, JUNB, GADD45B, DUSP12, CITED2, SLC7A5, MYC, LRIG1, KLF6, CEBPD, IGFBP5, FN1, TXNIP, FGFR1, IER3, IGFBP4, AHNAK, TINAGL1, SOX9, CD9, AURKB, MLF2, NR2F2, BTG2,
FOSL2, TGFBI, SLC2A1, DUSP6, COL5A1, LGALS3, CXXC5, STC2, CELSR1, SMAD7, IER5L, ERRFI1, CCN2, PRSS23, IRS2, ZFHX3, ABCA1, BCL6, GATA3, MIDN, PLXNA2, KRT8, ID1, OSER1, PHLDA1,
JUND, KLF5, DUSP5, SERPINB8, ID3, DUSP4, TBX3, EFNB2, BAMBI, ADM, DKK1, KLF9, COL1A1, SEMA3C, LGALS1, SOX4, ZNF503, POLR1G, FOXC1, PLK2, NR4A2, SLC22A5, NCOR2, RGS2, MELTF,
NDRG1, KRT19, PMAIP1, NRP1, ZFP36, ZFP36L2, PRNP, H1-0, NR4A1, NFIA, TGM2, CYP1B1, CEBPB, KLF10, VIM, SULF2, HOOK1, METRNL, MYOF, GPRC5A, TNS3, DPYSL2, CTDSP2, TAGLN, MARCKS,
SOCS3, MGLL, ATF3, ARID5B, HMOX1, TPM1, JUP, PLPP3, PLEC, CA12, CKB, EPAS1, TNS1, IRX3, ANXA1, LFNG, NAV2, ENC1, PLXND1, TRIB1, PTPRF, NR2F1, GADD45A, DHRS3, ARL4C,
PMEPA1, VCAN, BTG1, IRS1, CCN1, FOSB, KRT18, VEGFA, GSN, PIK3R1, PBX1, TGFB2, FHL2, LRATD2, CDH2, ATP1B1, GAS6, GNPDA1, GATA6, CD44, EPHA2, CAMK2N1, MN1, COL4A1, MAP1B,
CREB3L1, LMNA, SDC4, PRKCSH, TSC22D3, DNPEP, SLC1A5, ANXA2, PLPPR3, SERPINE1, CBX4, BCL3, MARCKSL1, TIMP3, NEDD9, TRAF3, HSPB8, SLC38A1, CDC42EP1, RUNX1, JAG1, CPA4, CSTB, SERPINE2, GASK1B,
MAF, NEDD4L, EGR3, ADAMTS1, KLF2, LPAR1, NFIX, AMOTL2, PRDM1, FANCA, EPHA4, EFNA1, TOB1, DSP, SPRY1, FAM20C, BCL9L, CAV1, SMAD3, FASN, CLU, MKNK2, TP53INP2, IGF1R, IER2,
PCDHB16, AKAP12, EPHB3, ZNF608, JARID2, PFKFB3, FSCN1, EMP1, CCDC80, EFEMP1, IER5, EPHX1, FZD7, PXMP2, SLC7A8, ST3GAL1, SERPINH1, FZD2, PGF, MEIS2, TP53INP1, CADM1, AGRN, GADD45G, PREX1,
LOXL2, BMP4, BASP1, FZD1, COL1A2, FBXO32, RARA, LGALS3BP, ID4, FZD8, FLNA, GPRC5C, S100A10, REXO2, ETS1, MRTFA, NFIB, PKN1, GAS1, APCDD1, VSIG2, APOE, CTSD, IGF2, ACKR3,
HSPG2, MYADM, CEBPA, COL4A2, TNFAIP3, TPD52L1, CRIP2, FKBP5, TFAP2A, MSX2, SMOX, UGCG, CCND2, CRISPLD2, PDPK1, EDN1, DUSP10, CXCR4, CTSB, CSRP1, HEG1, NEURL1, SLC25A21, NFIC
